Organism: Homo sapiens
Source: Gene Ontology annotations
Aspect: biological process
Evidence codes: IDA direct assay

Genes annotated directly (1):
- FGF2 (fibroblast growth factor 2): acts upstream of or within, IDA PMID:18635606

Further genes annotated to more specific terms (1):
WNT3A

GO term: positive regulation of cell fate specification
Any process that activates or enables a cell to adopt a specific fate.
Identifier: GO:0042660
Synonyms: up regulation of cell fate specification; up-regulation of cell fate specification; upregulation of cell fate specification
Parent terms: is a positive regulation of cell fate commitment; is a regulation of cell fate specification
Regulates: positively regulates cell fate specification
Child terms with annotated genes: positive regulation of mesodermal cell fate specification (1)
